# autosomal recessive nonsyndromic deafness 8

Organism: Rattus norvegicus
Source: Alliance of Genome Resources disease annotations
Evidence codes: IEA electronic annotation

An autosomal recessive nonsyndromic deafness that has material basis in mutation in the TMPRSS3 gene on chromosome 21q22.

Associated genes (1):
- Tmprss3 (transmembrane serine protease 3): implicated via orthology, IEA based on TMPRSS3 (Hsa)

Identifier: DOID:0110527
Synonyms: autosomal recessive deafness 8; AUTOSOMAL RECESSIVE NONSYNDROMIC HEARING LOSS 8; Deafness, Autosomal Recessive 10; Deafness, Autosomal Recessive 8/10; DEAFNESS, CHILDHOOD-ONSET NEUROSENSORY, AUTOSOMAL RECESSIVE 8; DFNB10
Parent terms: is a autosomal recessive nonsyndromic deafness
